Organism: Homo sapiens
Source: miEAA, MNDR precursor

microRNAs (6):
hsa-mir-132, hsa-mir-370, hsa-mir-382, hsa-mir-134, hsa-mir-874, hsa-mir-491

microRNA set: Mild cognitive impairment
